Organism: Canis lupus familiaris
Source: Gene Ontology annotations
Aspect: biological process
Evidence codes: IBA biological aspect of ancestor; IEA electronic annotation

Genes annotated directly (1):
- ARC (activity regulated cytoskeleton associated protein): involved in, IBA; IEA

Genes annotated directly: involved in, IEA (6):
CALB1 CALB2 CYP46A1 GSK3B SCGN SHANK3

Further genes annotated to more specific terms (9):
- EPHA4 (EPH receptor A4)
- CHRNA7 (cholinergic receptor nicotinic alpha 7 subunit)
- APOE (apolipoprotein E)
- AKAP5 (A-kinase anchoring protein 5)
- C22orf39
- EPHB2 (EPH receptor B2)
- FAM107A (family with sequence similarity 107 member A)
- LGMN (legumain)
- ABL1 (ABL proto-oncogene 1, non-receptor tyrosine kinase)

GO term: regulation of long-term synaptic potentiation
Any process that modulates the frequency, rate or extent of long-term synaptic potentiation.
Identifier: GO:1900271
Parent terms: is a regulation of synaptic plasticity
Regulates: regulates long-term synaptic potentiation
Child terms with annotated genes: negative regulation of long-term synaptic potentiation (5); positive regulation of long-term synaptic potentiation (5)
